# cyanate catabolic process

Organism: Pseudomonas aeruginosa PAO1
Source: Gene Ontology annotations
Aspect: biological process
Evidence codes: IBA biological aspect of ancestor; IEA electronic annotation

The chemical reactions and pathways resulting in the breakdown of cyanate, NCO-, the anion of cyanic acid.

Genes annotated directly (1):
- cynS (cyanate hydratase): involved in, IEA; IBA

Genes annotated directly: involved in, IBA (4):
PA0102 PA0273 cynT PA2500

Identifier: GO:0009440
Synonyms: cyanate breakdown; cyanate catabolism; cyanate degradation
Parent terms: is a catabolic process
